# PMC9528977-supp Gr.276665.122 Supplemental Table S3.xls-T Pe Vs C Pe Down-Down-regulated DEG Between Control And Glucocorticoid Treated Embryos In PE

Organism: Homo sapiens
Source: Enrichr library Rummagene signatures
Set type: gene sets mined from supplementary tables of open-access papers
Resource: https://rummagene.com/

Labelled down (133):
- NECTIN3 (nectin cell adhesion molecule 3)
- IMPA2 (inositol monophosphatase 2)
- PALM3 (paralemmin 3)
- DDT (D-dopachrome tautomerase)
- ZNF358 (zinc finger protein 358)
- RPL36AL (ribosomal protein L36a like)
- RBX1 (ring-box 1)
- CYP11A1 (cytochrome P450 family 11 subfamily A member 1)
- EPS8L1 (EPS8 signaling adaptor L1)
- CGB2 (chorionic gonadotropin subunit beta 2)
- VSIR (V-set immunoregulatory receptor)
- NRP1 (neuropilin 1)
- DPY30 (dpy-30 histone methyltransferase complex regulatory subunit)
- BET1 (Bet1 golgi vesicular membrane trafficking protein)
- MYO7A (myosin VIIA)
- PDCD2L (programmed cell death 2 like)
- SLC49A4 (solute carrier family 49 member 4)
- SRF (serum response factor)
- TIMP2 (TIMP metallopeptidase inhibitor 2)
- MBNL2 (muscleblind like splicing regulator 2)
- SPATC1L (spermatogenesis and centriole associated 1 like)
- CCNDBP1 (cyclin D1 binding protein 1)
- PHLDA2 (pleckstrin homology like domain family A member 2)
- ACTC1 (actin alpha cardiac muscle 1)
- PFN2 (profilin 2)
- TIMCC (TIM double twin CX3C motif chaperone)
- APOC3 (apolipoprotein C3)
- ADI1 (acireductone dioxygenase 1)
- COTL1 (coactosin like F-actin binding protein 1)
- MRPL53 (mitochondrial ribosomal protein L53)
- NCBP2AS2 (NCBP2 antisense 2 (head to head))
- CTSL (cathepsin L)
- LSM7 (LSM7 homolog, U6 small nuclear RNA and mRNA degradation associated)
- NEURL1 (neuralized E3 ubiquitin protein ligase 1)
- BORCS8 (BLOC-1 related complex subunit 8)
- HOPX (HOP homeobox)
- RPL27A (ribosomal protein L27a)
- TRIOBP (TRIO and F-actin binding protein)
- MYCT1 (MYC target 1)
- NMI (N-myc and STAT interactor)
- RPS19 (ribosomal protein S19)
- MVP (major vault protein)
- COX14 (cytochrome c oxidase assembly factor COX14)
- PTS (6-pyruvoyltetrahydropterin synthase)
- CARHSP1 (calcium regulated heat stable protein 1)
- NT5C3B (5'-nucleotidase, cytosolic IIIB)
- BMP7 (bone morphogenetic protein 7)
- MFSD12 (major facilitator superfamily domain containing 12)
- TUSC1 (tumor suppressor candidate 1)
- CIPC (CLOCK interacting pacemaker)
- CGB3 (chorionic gonadotropin subunit beta 3)
- EXOSC6 (exosome component 6)
- BAG2 (BAG cochaperone 2)
- CENPB (centromere protein B)
- RHEB (Ras homolog, mTORC1 binding)
- NME4 (NME/NM23 nucleoside diphosphate kinase 4)
- BHLHE40 (basic helix-loop-helix family member e40)
- CASTOR1 (cytosolic arginine sensor for mTORC1 subunit 1)
- STMN1 (stathmin 1)
- PEA15 (proliferation and apoptosis adaptor protein 15)
- RHOBTB1 (Rho related BTB domain containing 1)
- IFITM3 (interferon induced transmembrane protein 3)
- LHB (luteinizing hormone subunit beta)
- IFITM2 (interferon induced transmembrane protein 2)
- TLR9 (toll like receptor 9)
- RPL13A (ribosomal protein L13a)
- CDK7 (cyclin dependent kinase 7)
- CDX2 (caudal type homeobox 2)
- DDTL (D-dopachrome tautomerase like)
- SOCS6 (suppressor of cytokine signaling 6)
- SELENOH (selenoprotein H)
- PKIA (cAMP-dependent protein kinase inhibitor alpha)
- PCNA (proliferating cell nuclear antigen)
- CMTM4 (CKLF like MARVEL transmembrane domain containing 4)
- CRIPT (CXXC repeat containing interactor of PDZ3 domain)
- FRAT2 (FRAT regulator of Wnt signaling pathway 2)
- TREML2 (triggering receptor expressed on myeloid cells like 2)
- CDC23 (cell division cycle 23)
- CTSV (cathepsin V)
- PROM2 (prominin 2)
- CGB1 (chorionic gonadotropin subunit beta 1)
- PHC2 (polyhomeotic homolog 2)
- PNP (purine nucleoside phosphorylase)
- COA4 (cytochrome c oxidase assembly factor 4 homolog)
- RPL36A (ribosomal protein L36a)
- H2AJ (H2A.J histone)
- PPM1B (protein phosphatase, Mg2+/Mn2+ dependent 1B)
- TRIB1 (tribbles pseudokinase 1)
- CGA (glycoprotein hormones, alpha polypeptide)
- ELFN2 (extracellular leucine rich repeat and fibronectin type III domain containing 2)
- TRIAP1 (TP53 regulated inhibitor of apoptosis 1)
- CYB5A (cytochrome b5 type A)
- PEG10 (paternally expressed 10)
- CDKN1A (cyclin dependent kinase inhibitor 1A)
- PSMC2 (proteasome 26S subunit, ATPase 2)
- PSMA3 (proteasome 20S subunit alpha 3)
- NAA40 (N-alpha-acetyltransferase 40, NatD catalytic subunit)
- CGB8 (chorionic gonadotropin subunit beta 8)
- CTBP1 (C-terminal binding protein 1)
- TPT1P8 (TPT1 pseudogene 8)
- P2RY2 (purinergic receptor P2Y2)
- SH3BGRL2 (SH3 domain binding glutamate rich protein like 2)
- CDKN1C (cyclin dependent kinase inhibitor 1C)
- RXYLT1 (ribitol xylosyltransferase 1)
- ATF7IP2 (activating transcription factor 7 interacting protein 2)
- KRT23 (keratin 23)
- HADH (hydroxyacyl-CoA dehydrogenase)
- PRMT6 (protein arginine methyltransferase 6)
- KIF21A (kinesin family member 21A)
- CHPT1 (choline phosphotransferase 1)
- H1-10 (H1.10 linker histone)
- PLIN2 (perilipin 2)
- TSEN34 (tRNA splicing endonuclease subunit 34)
- BIK (BCL2 interacting killer)
- SERP1 (stress associated endoplasmic reticulum protein 1)
- ANXA1 (annexin A1)
- GABARAP (GABA type A receptor-associated protein)
- MYCN (MYCN proto-oncogene, bHLH transcription factor)
- CGB5 (chorionic gonadotropin subunit beta 5)
- COMMD6 (COMM domain containing 6)
- TPT1 (tumor protein, translationally-controlled 1)
- ADAM18 (ADAM metallopeptidase domain 18)
- TBCCD1 (TBCC domain containing 1)
- NOP10 (NOP10 ribonucleoprotein)
- PRKAR1B (protein kinase cAMP-dependent type I regulatory subunit beta)
- SPATA18 (spermatogenesis associated 18)
- DIP2C (DIP2 acetate--CoA ligase C (putative))
- TSPOAP1 (TSPO associated protein 1)
- CGB7 (chorionic gonadotropin subunit beta 7)
- TFEB (transcription factor EB)
- ZCCHC24 (zinc finger CCHC-type containing 24)
- CHMP1B (charged multivesicular body protein 1B)
- RPS27L (ribosomal protein S27 like)

Study: PMC9528977
